GPR128
Homo sapiens, miEAA, NPInter mature

microRNAs (31):
hsa-miR-1208, hsa-miR-1252-5p, hsa-miR-1299, hsa-miR-130b-3p, hsa-miR-148b-3p, hsa-miR-186-3p, hsa-miR-2117, hsa-miR-300, hsa-miR-3065-3p, hsa-miR-3133, hsa-miR-3190-5p, hsa-miR-3198, hsa-miR-3202, hsa-miR-369-3p, hsa-miR-381-3p, hsa-miR-4273, hsa-miR-4309, hsa-miR-485-3p, hsa-miR-487a-3p, hsa-miR-501-3p, hsa-miR-518c-3p, hsa-miR-561-3p, hsa-miR-592, hsa-miR-599, hsa-miR-603,
hsa-miR-605-5p, hsa-miR-628-3p, hsa-miR-643, hsa-miR-655-3p, hsa-miR-802, hsa-miR-875-3p
